Set: atrial cardiac muscle cell development
Species: Danio rerio
Database: FishEnrichr library Phenotype GeneRIF
Set type: genes linked to the term through PubMed papers that mention both

Genes (9):
- abrab (actin binding Rho activating protein b)
- grem2b (gremlin 2, DAN family BMP antagonist b)
- nkx2-5 (NK2 homeobox 5)
- nkx2.7 (NK2 transcription factor related 7)
- nr2f1a (nuclear receptor subfamily 2, group F, member 1a)
- popdc2 (popeye domain cAMP effector 2)
- rhoua (ras homolog family member Ua)
- rock2a (rho-associated, coiled-coil containing protein kinase 2a)
- srfa (serum response factor a)
